oocyte associated follicular epithelium
Drosophila melanogaster, Alliance of Genome Resources curated wild-type expression

A columnar epithelium which surrounds the oocyte except at the anterior where the oocyte contacts the nurse cells. The basal side of this epithelium is associated with a basement membrane and faces away from the oocyte. The apical side faces the vitelline membrane, which separates this epithelium from the oocyte.

Identifier: FBbt:00007030
Parent terms: is a cuboidal/columnar epithelium; is a female-specific anatomical entity; part of egg chamber
Child terms with annotated genes: main body follicle cell (62)

Genes expressed here (9):
- sdt (stardust): (oogenesis, immunohistochemistry) PMID:18177979
- dlg1 (discs large 1): (oogenesis, immunohistochemistry) PMID:18177979
- kek1 (kekkon 1): (oogenesis stage S8, in situ reporter) PMID:10102272; (oogenesis stage S9, in situ reporter) PMID:10102272
- dally (division abnormally delayed): (oogenesis stage S5, immunohistochemistry) PMID:23093424; (oogenesis stage S6, immunohistochemistry) PMID:23093424; 5 more
- crb (crumbs): (oogenesis, immunohistochemistry) PMID:18177979
- heph (hephaestus): (oogenesis stage S14, immunohistochemistry) PMID:19131435; (oogenesis stage S12B, immunohistochemistry) PMID:19131435; 13 more
- Vm32E (Vitelline membrane 32E): (oogenesis, RNA in situ) PMID:11061421
- veli (veli): (oogenesis, immunohistochemistry) PMID:18177979
- upd1 (unpaired 1): (oogenesis stage S7, immunohistochemistry) PMID:23093424; (oogenesis stage S10, immunohistochemistry) PMID:23093424; 5 more

Further genes annotated to more specific terms (61):
- rdgB (retinal degeneration B)
- Cad86C (Cadherin 86C)
- Vha16-1 (Vacuolar H[+] ATPase 16kD subunit 1)
- Eip78C (Ecdysone-induced protein 78C)
- Cad74A (Cadherin 74A)
- Cad99C (Cadherin 99C)
- sty (sprouty)
- bbg (big bang)
- Atpalpha (Na pump alpha subunit)
- RapGAP1 (Rap GTPase activating protein 1)
- Prat (Phosphoribosylamidotransferase)
- Cp7Fa (Chorion protein a at 7F)
- Six4 (Six4)
- Cp18 (Chorion protein 18)
- PIG-T (Phosphatidylinositol glycan anchor biosynthesis class T)
- CG6340 (uncharacterized protein)
- Actbeta (Activin-beta)
- alpha-Spec (alpha Spectrin)
- Cp15 (Chorion protein 15)
- Pax (Paxillin)
- shg (shotgun)
- br (broad)
- Met (Methoprene-tolerant)
- sad (shadow)
- kug (kugelei)
- Cad87A (Cadherin 87A)
- ttk (tramtrack)
- mid (midline)
- Cad88C (Cadherin 88C)
- Cp36 (Chorion protein 36)
- D2hgdh (D-2-hydroxyglutaric acid dehydrogenase)
- Cp19 (Chorion protein 19)
- pip (pipe)
- mew (multiple edematous wings)
- 18w (18 wheeler)
- ck (crinkled)
- CG1631 (uncharacterized protein)
- Cp7Fc (Chorion protein c at 7F)
- ct (cut)
- PH4alphaEFB (prolyl-4-hydroxylase-alpha EFB)
- mirr (mirror)
- H15 (H15)
- jim (jim)
- Cp38 (Chorion protein 38)
- Cp7Fb (Chorion protein b at 7F)
- mys (myospheroid)
- ed (echinoid)
- Rab11 (Rab11)
- scb (scab)
- ItgaPS5 (Integrin alphaPS5 subunit)
- nuf (nuclear fallout)
- emc (extra macrochaetae)
- slmb (supernumerary limbs)
- Akr1B (Aldo-keto reductase 1B)
- Cals (Calsyntenin)
- Psa (Puromycin sensitive aminopeptidase)
- rho (rhomboid)
- eya (eyes absent)
- Cp16 (Chorion protein 16)
- hang (hangover)
- Vm26Ab (Vitelline membrane 26Ab)
